Organism: Arabidopsis thaliana
Source: Gene Ontology annotations
Aspect: biological process
Further genes annotated only to more specific terms: 548
Evidence codes: IBA biological aspect of ancestor; IDA direct assay; IEA electronic annotation; IGI genetic interaction; IMP mutant phenotype

Genes annotated directly (19):
- ABCG20 (ABC-2 type transporter family protein): acts upstream of or within, IDA PMID:32889174 | involved in, IBA
- ABCB19 (ATP binding cassette subfamily B19): involved in, IDA PMID:38513023; IEA; IBA
- PEN3: involved in, IMP PMID:19648296; IMP PMID:28623273
- AT1G02260 (Divalent ion symporter): involved in, IGI with SGD:S000002542 PMID:38640682; IEA
- TXR1 (Protein Transporter, Pam16): involved in, IMP PMID:12897252
- ABCG30 (pleiotropic drug resistance 2): involved in, IMP PMID:26334616
- ABCG31 (pleiotropic drug resistance 3): involved in, IMP PMID:26334616
- ABCG6 (ABC-2 type transporter family protein): acts upstream of or within, IDA PMID:32889174 | involved in, IBA
- ABCG12 (ABC-2 type transporter family protein): involved in, IMP PMID:26965486; IBA
- AT1G32090 (early-responsive to dehydration stress protein (ERD4)): involved in, IDA PMID:30382938
- ABCG37 (pleiotropic drug resistance 9): acts upstream of or within, IMP PMID:23735511 | involved in, IMP PMID:16877699; IMP PMID:24015802; IMP PMID:28623273
- AT4G22120 (ERD (early-responsive to dehydration stress) family protein): involved in, IDA PMID:30382938
- ABCG26 (ABC-2 type transporter family protein): involved in, IMP PMID:20732973; IMP PMID:21205178; IMP PMID:25415974; IBA
- ABCG40 (pleiotropic drug resistance 12): involved in, IMP PMID:26334616
- HYP1 (hypothetical protein 1): involved in, IDA PMID:30382938
- ABCB1 (ATP binding cassette subfamily B1): involved in, IDA PMID:39497419; IMP PMID:39497419; IEA; IBA
- ABCG25 (ATP-binding cassette family G25): involved in, IDA PMID:24521878; IMP PMID:26334616; IBA
- ABCG11 (white-brown complex-like protein): involved in, IMP PMID:20035035; IBA
- OZS1: involved in, IDA; IEA

Genes annotated directly: involved in, IEA (589):
G3Pp5, AT3G51870, LAZ1, AT5G26250, PUP5, AZG2, UPS1, AT1G05030, ABCB28, UMAMIT19, NDT2, CNGC18, MSL3, BAC2, PIP1;5, AT1G15170, AT1G61890, VDAC3, MSL2, AT2G20780, AT1G33090, ADNT1, AT2G21340, AT5G17850, PUP15,
PIP1C, ABCG7, AT5G17700, TOM40, PHO1, UMAMIT2, AT2G29870, ABCA6, UCP5, UMAMIT17, UPS3, AT5G46610, AT3G05940, AT5G49990, STP9, AT5G65380, PUP11, UCP2, PHT4;2, UMAMIT28, PHT4;5, ACYB-2, DELTA-TIP, AT1G33110, NHX2,
PUP6, AT4G36790, PETC, CAT7, AT5G19760, CNGC15, SAMTL, DiT1, OPT8, NAT7, ABCB26, AT1G53210, KAT1, BAT1, GAMMA-TIP, ZIP2, AT2G04080, AT4G38380, AT3G55640, CNGC7, AT2G18480, CLC-A, ABCG29, CAT8, IRT3,
AT1G11670, SUC1, ZIP1, OPT2, AT5G42960, AT1G47330, NIP7;1, UMAMIT6, AT1G15160, AT1G71090, AT2G04090, AT5G52790, UMAMIT37, EDS5, CNGC8, ABCG42, CNGC16, STP1, CNGC5, AT2G14520, CHX21, DUR3, ZIP10, PHO1;H1, UMAMIT33,
UMAMIT34, AT4G00350, VGT1, OCT4, PHT1;5, ATOEP16-2, ZIP3, NHD2, AT3G12100, OCT2, SPIK, AT5G01990, RMV1, NDT1, DIC2, PHT1;4, AT4G03115, AAC3, G3Pp3, PHT1;1, ABCG38, MSL4, AT3G59310, ZIP12, TT12,
PGLCT, HKT1, AT3G26590, AT4G21910, UMAMIT44, CNGC12, CAX3, MEE15, PUP17, UMAMIT7, CAT4, PIP1A, CLC-F, UMAMIT23, CAX1, ABCC1, AT5G46600, SLAH1, OCT6, SHS1, AT4G14230, AT5G19700, AT5G59250, PHT4;1, AT2G22730,
NRT2.7, PUP10, STP2, UMAMIT4, NHX3, ALMT12, CNGC1, AT1G08440, AT2G17000, AT3G21690, AT3G20870, AT5G61520, PIN1, AT3G20240, MSL9, OPT1, AT4G23030, TAAC, AT2G04070, ABCG39, SLAH3, UMAMIT13, AT1G63010, ABCG34, MTPB1,
VDAC5, AT1G50400, ABCA4, AT1G78180, AT2G04100, AT1G71870, AT3G29060, ABCI10, STP7, ABCA3, ABCD1, UMAMIT38, PHT4;6, CAX6, AT2G03250, AT3G09450, CNGC19, STP6, ZIFL2, PUMP1, ABCI11, MSL10, AT1G67300, PM-ANT, SUC9,
AT1G11200, NHX6, DND1, MTP11, AT1G52180, SIP1A, ABCG41, PHT4;3, FRD3, AT2G34355, ABCB20, ABCI18, NRT2.4, UMAMIT22, CAX9, AT2G16990, G3Pp2, AT1G77220, UMAMIT32, KT2/3, OCT5, NRT2:1, UMAMIT46, CXIP1, IREG3,
AT2G34190, AT1G34580, PHT1;3, SAMC1, UMAMIT24, CNGC6, AAC1, ABCG32, NHX4, SUC2, AT5G10420, AT4G14240, PIP2;4, AT4G08878, AT3G07080, AT1G45170, ABCA11, G3Pp1, UMAMIT45, AT5G10190, AT1G15180, AT2G26360, AT3G21390, ABCG33, PHT1;6,
AT4G33700, CCX4, OPT6, AT1G33100, KT5, DIC3, UTR1, AT1G16310, ATPUP13, ABCA1, NIP2;1, ABCA9, AT4G21903, AT1G29820, NIP4;2, PUP2, AT4G38640, IRT1, APC1, CAT5, IREG1, ABCB6, AT4G18205, RD28, GORK,
AT3G60070, DTX35, CCC1, SLAH2, CNGC11, DIT2.1, UMAMIT30, AT1G71140, APC2, AT3G25410, CAX4, CLT2, AT4G26180, NRT2.6, AT1G26730, IREG2, ZIFL1, PMT5, AT5G37610, ZAT, UMAMIT25, UMAMIT31, AAC2, SAMC2, PUP18,
SLAH4, CAX5, AT5G44050, UMAMIT47, AT2G03260, UMAMIT9, TIP3;1, UMAMIT26, CAX11, MSL6, KAT3, PHT1;2, UMAMIT8, PUP7, UMAMIT10, ABCI1, AT5G26200, KT1, AT1G47530, AT5G62890, UMAMIT36, AT2G04050, NHX8, AT2G30160, NAT12,
ZIP7, CNGC9, AT1G74240, AT4G11810, PUT4, UMAMIT27, AT1G26100, NHX5, CNGC13, AT2G17010, AT5G52050, AT2G04066, AT3G03620, ZIP11, ZIP6, KEA6, PIN6, UMAMIT43-psi, PUP16, AT2G05760, UNE2, PIN3, PIP1;4, G3Pp4, CNGC14,
AT2G03240, ABCD2, AT4G22790, NRT2.5, TIP4;1, AT2G17500, ATPUP20, AT1G66780, PUP4, PUT1, NLM1, KEA3, NIP1;2, OPT9, UPS5, OPT4, AT1G25480, DTX1, AT2G44280, PUT5, AT1G20925, ABCC2, ER-ANT1, CYB-1, NIP4;1,
PIP2E, AT3G44160, AT1G76520, ABCA12, MTPA2, CLC-C, AAT1, AT3G23550, AT3G19940, AT1G66760, AT3G59340, TIP2;2, NHX1, PUP3, SOS1, ABCA10, AT1G03270, KAT2, TIP5;1, AT1G51340, AT4G22990, CNBT1, PIN4, OCT1, AT1G14560,
AT5G65687, UCP3, AT2G27240, STP11, NIP5;1, PUT2, STP4, PUP1, NRT2.3, UMAMIT11, AT2G38330, ABCG43, PIP2;8, ZF14, AT1G20816, CLC-D, AT1G15150, TIP2, PIN8, PIP1B, PUP12, AT1G64820, AT5G64500, SAR3, KEA2,
UPS2, CAT6, TPC1, AT4G00290, ANTR2, AT2G04305, AT3G59320, AT2G34360, AT3G58060, CUE1, AT1G79520, ALMT1, AT2G18590, ZIP5, ZIP8, ALMT9, CNGC4, PIP2;5, PMT1, CLT3, CNGC3, UMAMIT20, PIP2B, IAR1, AT1G23300,
UMAMIT41, AT5G25420, PUP14, AT2G38510, KEA1, CAX7, AT1G10800, RSH2, TIP2;3, IRT2, ZIP9, MSS1, UMAMIT12, ALMT6, SIP2;1, OCT3, NRT2.2, AT3G53940, AT1G68600, CAT9, AT4G18220, PIN5, AT3G08650, AT2G16980, STP12,
SUT2, AT1G69480, MSL5, ABCA2, AT2G47830, VDAC4, VDAC1, PHT1;8, AT2G46320, AT5G42210, UMAMIT35, NAT8, AT3G59330, AT4G38050, AT1G29830, EIR1, CLC-E, SHB1, PHT1;9, UTR3, AT1G33080, PMT6, KEA5, SIP1;2, CNGC17,
AT4G13150, MGT6, TIP1;3, MGT9, CAT3, AT5G65980, AT4G17585, UMAMIT29, UMAMIT42, AT1G76530, AT1G72820, UMAMIT16-psi, AT5G49130, ALF5, VDAC2, MHX, AT1G14730, AT1G07030, KEA4, PHT1;7, ABCA5, UMAMIT21, UMAMIT40, NAP5, AT5G52450,
AT5G48970, AT1G65550, PDE135, AT4G08895, ABCA8, CLT1, UMAMIT15, UMAMIT3, AT5G33280, ABCG35, DiT2.2, AT1G73700, AT2G34350, PIP3, AT5G15640, CHX23, AT1G23070, AT1G76405, UPS4, ADS1, NiaP, AT1G35350, UMAMIT1, AT1G49960, ABCA7,
OPT5, AT2G42950, PPT2, CAX2, AT5G64970, APC3, AT5G38030, AT4G00910, CNGC10, ZIP4, SGB1, AT1G57980, CAT2, OPT3, ZIF1, PMT2, AT1G14040, NIP3;1, PIN7, NHD1, CLC-B, PUP19, AZG1, PIP2A, MTPA1,
AT2G04620, NAP7, SKOR, AT1G51610, BETA-TIP, AT3G11680, OPT7, ABCI8, AT2G37890, PUP8, AT5G17010, NIP6;1, STP14, AT1G18420

Genes annotated directly: involved in, IEA; IBA (172):
ABCB11, ABCB12, ABCB13, ABCB14, ABCB15, ABCB16, ABCB17, ABCB18, ABCB2, ABCB21, ABCB22, ABCB23, ABCB24, ABCB25, ABCB27, ABCB29, ABCB3, ABCB4, ABCB5, ABCB7, ABCB9, ABCC10, ABCC11, ABCC12, ABCC13,
ABCC14, ABCC15, ABCC3, ABCC4, ABCC5, ABCC6, ABCC7, ABCC8, ABCC9, ABCG2, APE2, AST56, AST91, AT1G08890, AT1G08900, AT1G12600, AT1G19450, AT1G22540, AT1G22550, AT1G22570, AT1G25500, AT1G27040, AT1G33440, AT1G52190, AT1G54730,
AT1G59740, AT1G68570, AT1G69860, AT1G72120, AT1G72125, AT1G72130, AT1G72140, AT2G26690, AT2G37900, AT2G38100, AT2G40460, AT2G48020, AT3G01350, AT3G03700, AT3G04440, AT3G05150, AT3G05155, AT3G05160, AT3G05165, AT3G05400, AT3G15380, AT3G16180, AT3G20460, AT3G21670, AT3G25260,
AT3G25280, AT3G30875, AT3G45660, AT3G45680, AT3G45690, AT3G45700, AT3G45710, AT3G45720, AT3G53960, AT3G54450, AT4G04750, AT4G04760, AT5G11570, AT5G13400, AT5G13760, AT5G14940, AT5G17630, AT5G17830, AT5G18840, AT5G19640, AT5G28470, AT5G46040, AT5G59740, AT5G62730, ATCHX1,
ATCHX13, ATCHX5, ATCHX7, ATCHX8, CHX10, CHX11, CHX12, CHX14, CHX15, CHX16, CHX17, CHX18, CHX19, CHX2, CHX20, CHX24, CHX25, CHX26, CHX27, chx28, CHX3, CHX4, CHX6A, CHX6B, CHX9,
ERD6, ERDL6, ESL1, FOLT1, GPT1, GPT2, GTR1, GTR2, INT1, INT2, INT3, INT4, NAXT1, NCS1, NRT1.1, NRT1.5, NRT1.6, NRT1.7, NRT1.8, NRT1.9, NRT1:2, PGP10, PTR1, PTR2, PTR3,
PTR4, PTR5, PTR6, PXN, SFP1, SFP2, SULTR1;1, SULTR1;2, SULTR1;3, SULTR2;1, SULTR3;1, SULTR3;2, SULTR3;4, SULTR3;5, SULTR4;1, SULTR4;2, TDT, TMT1, TMT2, TMT3, UTR2, UTR5

Genes annotated directly: involved in, IBA (70):
- ABCG1 (ABC-2 type transporter family protein)
- ABCG10 (ABC-2 type transporter family protein)
- ABCG13 (ABC-2 type transporter family protein)
- ABCG14 (ATP-binding cassette 14)
- ABCG15 (ABC-2 type transporter family protein)
- ABCG16 (ABC-2 type transporter family protein)
- ABCG17 (ABC-2 type transporter family protein)
- ABCG18 (ABC-2 type transporter family protein)
- ABCG19 (white-brown complex homolog 19)
- ABCG21 (ABC-2 type transporter family protein)
- ABCG22 (ABC-2 type transporter family protein)
- ABCG23 (ABC-2 type transporter family protein)
- ABCG24 (P-loop containing nucleoside triphosphate hydrolases superfamily protein)
- ABCG27 (ABC transporter G family member 27)
- ABCG28 (ABC transporter family protein)
- ABCG3 (ABC-2 type transporter family protein)
- ABCG4 (ABC-2 type transporter family protein)
- ABCG5 (ABC-2 type transporter family protein)
- ABCG8 (ABC-2 type transporter family protein)
- ABCG9 (ABC-2 type transporter family protein)
- ABCI17 (non-intrinsic ABC protein 3)
- AT1G06890 (nodulin MtN21 /EamA-like transporter family protein)
- AT1G12500 (Nucleotide-sugar transporter family protein)
- AT1G21070 (Nucleotide-sugar transporter family protein)
- AT1G34020 (Nucleotide-sugar transporter family protein)
- AT1G48230 (nodulin MtN21 /EamA-like transporter family protein)
- AT1G53660 (nodulin MtN21 /EamA-like transporter family protein)
- AT1G76670 (Nucleotide-sugar transporter family protein)
- AT1G77610 (EamA-like transporter family protein)
- AT2G25520 (Drug/metabolite transporter superfamily protein)
- AT2G28315 (Nucleotide/sugar transporter family protein)
- AT2G30460 (Nucleotide/sugar transporter family protein)
- AT2G43240 (Nucleotide-sugar transporter family protein)
- AT3G06450 (HCO3- transporter family)
- AT3G10290 (Nucleotide-sugar transporter family protein)
- AT3G11320 (Nucleotide-sugar transporter family protein)
- AT3G14410 (Nucleotide/sugar transporter family protein)
- AT3G17430 (Nucleotide-sugar transporter family protein)
- AT3G21080 (ABC transporter-like protein)
- AT3G62270 (HCO3- transporter family)
- AT4G03950 (Nucleotide/sugar transporter family protein)
- AT4G09810 (Nucleotide-sugar transporter family protein)
- AT4G32390 (Nucleotide-sugar transporter family protein)
- AT4G32510 (HCO3- transporter family)
- AT4G35335 (Nucleotide-sugar transporter family protein)
- AT5G04160 (Nucleotide-sugar transporter family protein)
- AT5G05820 (Nucleotide-sugar transporter family protein)
- AT5G11230 (Nucleotide-sugar transporter family protein)
- AT5G25400 (Nucleotide-sugar transporter family protein)
- AT5G25430 (HCO3- transporter family)
- AT5G41760 (Nucleotide-sugar transporter family protein)
- AT5G42420 (Nucleotide-sugar transporter family protein)
- AT5G55950 (Nucleotide/sugar transporter family protein)
- AT5G57100 (Nucleotide/sugar transporter family protein)
- AVP1 (Inorganic H pyrophosphatase family protein)
- BOR1 (HCO3- transporter family)
- BOR4 (HCO3- transporter family)
- BOR5 (HCO3- transporter family)
- GONST5 (golgi nucleotide sugar transporter 5)
- HMA2 (heavy metal atpase 2)
- HMA3 (heavy metal atpase 3)
- HMA4 (heavy metal atpase 4)
- HMA5 (heavy metal atpase 5)
- NAP12 (non-intrinsic ABC protein 12)
- NST-K1 (nucleotide sugar transporter-KT 1)
- PDR2 (phosphate deficiency response 2)
- UTR6 (UDP-galactose transporter 6)
- UTr7 (UDP-N-acetylglucosamine (UAA) transporter family)
- VHP2;2 (Inorganic H pyrophosphatase family protein)
- VP2 (vacuolar H+-pyrophosphatase 2)

GO term: transmembrane transport
The process in which a solute is transported across a lipid bilayer, from one side of a membrane to the other.
Identifier: GO:0055085
Synonyms: membrane transport
Parent terms: is a transport; is a cellular process
Child terms with annotated genes: amino acid transmembrane transport (75); nitrate transmembrane transport (32); nucleotide-sugar transmembrane transport (32); polyol transmembrane transport (3); carbohydrate transmembrane transport (71); monoatomic ion transmembrane transport (467); vacuolar transmembrane transport (9); phosphate ion transmembrane transport (16); triose phosphate transmembrane transport (7); borate transmembrane transport (5); vitamin transmembrane transport (14); oligopeptide transmembrane transport (37); RNA import into mitochondrion (2); azole transmembrane transport (7); xenobiotic export from cell (50); cytosol to endoplasmic reticulum transport (1); protein transmembrane transport (127); urea transmembrane transport (5); phytochelatin transmembrane transport (2); ammonium transmembrane transport (6); methylammonium transmembrane transport (2); purine-containing compound transmembrane transport (41); pyrimidine-containing compound transmembrane transport (7); endoplasmic reticulum to cytosol auxin transport (8); hydrogen peroxide transmembrane transport (6); import across plasma membrane (47); export across plasma membrane (103); nucleoside transmembrane transport (30); nucleotide transmembrane transport (14); arsenate ion transmembrane transport (3); S-adenosyl-L-methionine transmembrane transport (5); polyamine transmembrane transport (5); sulfate transmembrane transport (17); (+)-abscisic acid D-glucopyranosyl ester transmembrane transport (4); carnitine transmembrane transport (1); carboxylic acid transmembrane transport (76); mitochondrial transmembrane transport (44)
